GO term: CA3 pyramidal cell dendrite
Species: Sus scrofa
Database: Gene Ontology annotations
Description: A dendrite of a hippocampal CA3 pyramidal cell.
Identifier: GO:0097442
Parent terms: is a dendrite
Aspect: cellular component
Evidence codes: IEA electronic annotation

Genes annotated directly (3):
- SLC4A10 (solute carrier family 4 member 10): located in, IEA
- TNN (tenascin N): located in, IEA
- MAP2 (microtubule associated protein 2): located in, IEA
